Organism: Mus musculus (genes given as human orthologs)
Source: Harmonizome dataset MPO Gene-Phenotype Associations
Set type: phenotype
Association: gene-phenotype associations from phenotyping studies of knockout mice
Measurement: association by various assays depending on phenotype

Genes (45):
- AGTPBP1 (ATP/GTP binding carboxypeptidase 1)
- ALS2 (alsin Rho guanine nucleotide exchange factor ALS2)
- ANK3 (ankyrin 3)
- ARCN1 (archain 1 coat protein complex I subunit delta)
- ARSG (arylsulfatase G)
- ATF2 (activating transcription factor 2)
- ATP2B2 (ATPase plasma membrane Ca2+ transporting 2)
- ATXN1 (ataxin 1)
- B4GALT2 (beta-1,4-galactosyltransferase 2)
- CACNA2D2 (calcium voltage-gated channel auxiliary subunit alpha2delta 2)
- CADPS2 (calcium dependent secretion activator 2)
- CAMK4 (calcium/calmodulin dependent protein kinase IV)
- CERS1 (ceramide synthase 1)
- COMMD3-BMI1 (COMMD3-BMI1 readthrough)
- CRYBB2 (crystallin beta B2)
- EBF2 (EBF transcription factor 2)
- EGFR (epidermal growth factor receptor)
- ERBB3 (erb-b2 receptor tyrosine kinase 3)
- FMR1 (fragile X messenger ribonucleoprotein 1)
- FZD4 (frizzled class receptor 4)
- GRID2 (glutamate ionotropic receptor delta type subunit 2)
- HERC1 (HECT and RLD domain containing E3 ubiquitin protein ligase family member 1)
- IREB2 (iron responsive element binding protein 2)
- KCNJ6 (potassium inwardly rectifying channel subfamily J member 6)
- KL (klotho)
- LYST (lysosomal trafficking regulator)
- NAGLU (N-acetyl-alpha-glucosaminidase)
- NPC1 (NPC intracellular cholesterol transporter 1)
- NPC2 (NPC intracellular cholesterol transporter 2)
- PFDN5 (prefoldin subunit 5)
- PHYH (phytanoyl-CoA 2-hydroxylase)
- PI4K2A (phosphatidylinositol 4-kinase type 2 alpha)
- PRNP (prion protein (Kanno blood group))
- PSAP (prosaposin)
- PURA (purine rich element binding protein A)
- RELN (reelin)
- RORA (RAR related orphan receptor A)
- SCN8A (sodium voltage-gated channel alpha subunit 8)
- SCYL1 (SCY1 like pseudokinase 1)
- SUMF1 (sulfatase modifying factor 1)
- THRB (thyroid hormone receptor beta)
- TRIM2 (tripartite motif containing 2)
- TRPC3 (transient receptor potential cation channel subfamily C member 3)
- VIM (vimentin)
- ZNF423 (zinc finger protein 423)

Set: abnormal purkinje cell number
different from average number of neuronal cells that are located in the interface of the molecular and granular layers of the cerebellar cortex (Mammalian Phenotype Ontology, MP_0000878)
Link: http://www.informatics.jax.org/searches/Phat.cgi?id=MP:0000878
